Organism: Homo sapiens
Source: DSigDB
Evidence: PubChem bioassay activity

Targets (2):
- SMAD3 (SMAD family member 3): Potency 12.5893 uM
- TDP1 (tyrosyl-DNA phosphodiesterase 1): Potency 0.3981 uM; Potency 0.5012 uM

Compound: Cetylpyridinum
